Phenotype: Impaired neutrophil chemotaxis
Species: Homo sapiens
Database: Human Phenotype Ontology gene annotations
Description: An impairment of the migration of neutrophils towards chemoattractants as part of the innate immune response
Identifier: HP:0040238
Synonyms: Neutrophil migratory defect
Parent terms: is a Reduction of neutrophil motility

Genes with this phenotype in their diseases (7):
- SBDS (SBDS ribosome maturation factor): Shwachman-Diamond syndrome (ORPHA:811, frequent)
- EFL1 (elongation factor like GTPase 1): Shwachman-Diamond syndrome (ORPHA:811, frequent)
- RAC2 (Rac family small GTPase 2): immunodeficiency 73b with defective neutrophil chemotaxis and lymphopenia (OMIM:618986, 12/12); neutrophil immunodeficiency syndrome (OMIM:608203, 2/2)
- LCP2 (lymphocyte cytosolic protein 2): immunodeficiency 81 (OMIM:619374, 1/1)
- CEBPE (CCAAT enhancer binding protein epsilon): specific granule deficiency 1 (OMIM:245480, 1/1); immunodeficiency 108 (OMIM:260570, 3/3)
- PMM2 (phosphomannomutase 2): PMM2-CDG (ORPHA:79318, very rare)
- DNAJC21 (DnaJ heat shock protein family (Hsp40) member C21): Shwachman-Diamond syndrome (ORPHA:811, frequent)
